Gene list: FEMUR BONE MINERAL DENSITY X SERUM URATE LEVELS INTERACTION
Species: Homo sapiens
Database: Enrichr library GWAS Catalog 2025
Set type: genes mapped to variants associated with a trait
Resource: https://www.ebi.ac.uk/gwas

Genes (391):
LCP1, NUP153, EIF2AK4, PPL, RBCK1, ARHGAP25, CRACR2A, FANCA, PSMG3, SNX29, STRN, KCNH5, TEX44, FRAS1, AKAP6, PRKACB, TREM1, CFB, RANBP17, PPARGC1A, DHX33, CLIP1, ANKRD11, CD2AP, ZNF133,
PALM2AKAP2, SH3RF3, ERBIN, CLASP2, UGT1A8, BOK, FBXL4, SLC26A5, GIPR, TRPM6, LPAR3, SULF1, DNER, PEX14, CSNK2A1, OGDH, ROBO1, WDR64, ELAVL2, CYB5R4, HPCAL1, RABGAP1L, PCDH17, LUC7L3, EHMT2,
MOB1B, ASS1, KIRREL3, QRICH1, PRKAR2B, TMEM108, TECR, RIPOR3, KATNAL1, USH2A, CDKAL1, PMPCB, SGTA, CNPY1, APOLD1, PRSS51, UMAD1, HELZ2, TAC4, LDLRAD4, GLI2, PLXNC1, KIAA1755, DSCAM, COL6A5,
GPR107, CLEC17A, LUZP2, TAF4B, NPAS3, GPC5, PLB1, CHODL, PDE3B, ADGRB3, PCBD2, PARG, PRKAR2A, UTRN, RBM6, SKAP2, LOXL2, MRPS25, SLC7A8, ASB3, ATP2B2, CA10, TMPRSS6, ST8SIA2, BAZ2B,
TSHZ2, RGS6, GFPT2, GLIPR1, ASIC2, PLSCR4, GBP4, BANF2, PITPNB, HMG20A, AHCTF1, MGLL, CEP83, EPHB1, PEBP4, GBE1, SALL2, RAP1GAP2, SLC30A9, THSD4, MCC, CAMK2D, SUMF1, DIAPH1, LATS2,
KCNMA1, SZRD1, OR5K1, SEC31A, ACTR5, MANSC1, MEGF11, ABCB5, DDX10, SYNE1, CNTN4, TMEM156, DHX35, CLDN14, RHOBTB1, NKAIN3, ACSM6, PPFIA2, RDH14, GLIPR1L2, NR2C2, USP14, C2, INPP5A, KIF14,
SLC26A8, PKDCC, SLC2A9, PLCB1, FNDC1, SIM1, CDH4, DDX59, LRRFIP2, PAFAH2, CASP8AP2, TCF7L2, CD302, ADAMTS16, CALN1, DLG2, CAMKMT, FAM135A, DTNBP1, CDH13, GIPC1, SLC30A10, MOV10L1, SLC17A8, SLC23A2,
SHC3, TRPC6, JPH3, TIAM2, ATL1, TM9SF3, GALNT18, DNAH1, SCYL2, CRTAP, SELENON, TG, NXPH1, SPATA17, PRRC2B, MPPED1, AOAH, CDR2, NAV1, MYO16, BMPR1A, NAALADL2, THAP4, LRMDA, ENTREP2,
MARK4, VIPR2, GSE1, SEC16A, UGGT2, POLR3E, PRKDC, MAP4K5, TENM2, PBX1, UBE4B, KCNS3, ITPKB, YAP1, MIPEP, WDR7, ZNF618, HMGXB4, RC3H1, FNBP1, ARB2A, MTHFD1L, BACH2, MLC1, GRIN2C,
TNXB, CARMIL1, KIDINS220, SPTLC3, PRKAR1B, MEX3C, DNAH8, TNFSF13B, SERTAD2, GUCA1A, GXYLT2, TBC1D2, PPFIBP1, AKAP12, G6PC1, NELL1, FEZF1, NAT1, WWOX, GABRG2, GABRP, DLGAP2, SLC2A12, GLP2R, GBP5,
CPSF2, PREPL, CABIN1, FDXR, A2ML1, PODXL, GABRA6, GPR149, CASZ1, FTO, ARID5B, POU3F1, NXPH2, FBLN1, ITPR1, GALNT9, CSF2RB, DNAH9, LIN54, DPYSL3, CDIP1, FAM234B, LZTS1, MAML2, TCF7L1,
PPP1R16B, TTC28, ALG8, ERBB4, FBXO42, RBFOX1, FHIT, SCGB2B2, MTG2, CHRM3, CLVS1, ETS1, COL5A1, OR1D2, CD34, TAFA1, ZDHHC14, TIPARP, NR3C2, CTNNA1, SEL1L2, SEPTIN10, PTPRD, BCL2L14, DMBT1,
PDZD2, PSMA1, SNX19, ARHGAP24, LRRC4C, LPP, PTPRG, KAZN, DOCK5, EYS, DAB2IP, USP40, CCN4, NDUFB7, VAX2, ADGRE3, FSIP2, DGKD, TPH2, CCDC92, KLF12, JHY, SEM1, DNAH14, LARP4B,
ARHGAP15, LAMA5, RND3, DENND1A, MPP7, KCNA5, ARHGAP22, ARIH2, NOTCH4, PEAK1, NTM, THAP9, B3GAT2, KAT6B, SLC44A4, CTNNA2, VWA3B, SIAH1, MAGI3, TMEM178B, SFMBT2, FREM1, ERC1, CCER1, ATG9B,
ZNF516, ZNF695, GRID1, DCLK1, CEP70, GBP3, FBRSL1, RIPK4, RUNX1, KATNAL2, KIF6, PLXNA4, RAD52, RASAL1, CAPS2, TTLL1, HTR2A, USO1, DNAH11, TPRG1, MAN1C1, MEIS1, HEATR6, ALKBH3, PTPRN2,
MAST4, SGCD, SLC4A11, CNTNAP5, MARCHF7, GRAMD1B, ITPR2, ABCA8, HCN2, GLIS2, BORCS5, CCBE1, RHCG, FSTL5, PPP1R7, CTNND2
